Gene list: HP_EXTRAPYRAMIDAL_DYSKINESIA
Species: Homo sapiens
Database: MSigDB 2026.2.Hs, Human Phenotype Ontology
Description: Extrapyramidal dyskinesia
Exact source: HP:0007308

Members (7):
- DPYS (dihydropyrimidinase)
- ACAT1 (acetyl-CoA acetyltransferase 1)
- SLC2A1 (solute carrier family 2 member 1)
- TSEN54 (tRNA splicing endonuclease subunit 54)
- LSM7 (LSM7 homolog, U6 small nuclear RNA and mRNA degradation associated)
- C9orf72 (C9orf72-SMCR8 complex subunit)
- TSEN2 (tRNA splicing endonuclease subunit 2)
